regulation of translation
Nakaseomyces glabratus CBS 138, Gene Ontology annotations

Any process that modulates the frequency, rate or extent of the chemical reactions and pathways resulting in the formation of proteins by the translation of mRNA or circRNA.

Identifier: GO:0006417
Synonyms: regulation of protein anabolism; regulation of protein biosynthesis; regulation of protein formation; regulation of protein synthesis
Parent terms: is a post-transcriptional regulation of gene expression; is a regulation of protein metabolic process
Regulates: regulates translation
Child terms with annotated genes: regulation of translational initiation (5); regulation of translational elongation (3); regulation of translational termination (1); negative regulation of translation (6); regulation of translation in response to stress (4); positive regulation of translation (2); regulation of cytoplasmic translation (7)
Aspect: biological process
Evidence codes: IEA electronic annotation

Genes annotated directly (1):
- ATP22 (Atp22p): acts upstream of or within, IEA

Further genes annotated to more specific terms (12):
ASC1, CAGL0D01826g, CAGL0E00451g, CAGL0F00495g, CAGL0H05093g, CAGL0H05863g, CAGL0I01430g, CAGL0L02915g, CAGL0M06369g, CAGL0M08844g, GCN2, HOG1
